Relations of Homo sapiens PCDHA10 in curated interaction databases, through Pathway Commons

PCDHA10 interacts with AGAP1 (IntAct/BioGRID) [PMID 28514442]; CRK (IntAct) [PMID 17474147]; HSPA5 (IntAct/BioGRID) [PMID 28514442, 33961781]; MLYCD (IntAct/BioGRID) [PMID 28514442, 33961781]; PCDHA11 (IntAct/BioGRID) [PMID 28514442, 33961781]; PCDHA12 (IntAct/BioGRID) [PMID 28514442, 33961781]; PCDHA13 (IntAct/BioGRID) [PMID 28514442, 33961781]; PCDHA2 (IntAct/BioGRID) [PMID 28514442, 33961781]; PCDHA3 (IntAct/BioGRID) [PMID 28514442, 33961781]; PCDHA4 (IntAct/BioGRID) [PMID 28514442, 33961781]; PCDHA5 (IntAct/BioGRID) [PMID 28514442]; PCDHA6 (IntAct/BioGRID) [PMID 28514442, 33961781]; PCDHA7 (IntAct/BioGRID) [PMID 28514442, 33961781]; PCDHA8 (IntAct/BioGRID) [PMID 28514442, 33961781]; PCDHA9 (IntAct/BioGRID) [PMID 28514442, 33961781]; PCDHAC1 (IntAct/BioGRID) [PMID 28514442, 33961781]; RPL23 (IntAct/BioGRID) [PMID 28514442, 33961781]; SAMD1 (IntAct/BioGRID) [PMID 28514442]; SLAIN2 (IntAct/BioGRID) [PMID 28514442, 33961781]; VWA1 (IntAct/BioGRID) [PMID 28514442, 33961781].